Disease: autoimmune myocarditis
Species: Danio rerio
Database: Alliance of Genome Resources disease annotations
Description: An autoimmune disease of cardiovascular system that is characterized by inflammation of the heart muscle.
Identifier: DOID:0080767
Parent terms: is a autoimmune disease of cardiovascular system; is a myocarditis
Evidence codes: IEA electronic annotation

Associated genes (40):
- casp3a (caspase 3, apoptosis-related cysteine peptidase a): marker via orthology, IEA based on Casp3 (Rno)
- casp3b (caspase 3, apoptosis-related cysteine peptidase b): marker via orthology, IEA based on Casp3 (Rno)
- cav1 (caveolin 1): marker via orthology, IEA based on Cav1 (Rno)
- cav2 (caveolin 2): marker via orthology, IEA based on Cav2 (Rno)
- ccl35.2 (chemokine (C-C motif) ligand 35, duplicate 2): marker via orthology, IEA based on Ccl2 (Rno)
- ccl38.1 (chemokine (C-C motif) ligand 38, duplicate 1): marker via orthology, IEA based on Ccl2 (Rno)
- ccl38.6 (chemokine (C-C motif) ligand 38, duplicate 6): marker via orthology, IEA based on Ccl2 (Rno)
- cd40 (CD40 molecule, TNF receptor superfamily member 5): implicated via orthology, IEA based on Cd40 (Rno)
- fgl2a (fibrinogen like 2a): marker via orthology, IEA based on Fgl2 (Rno)
- foxp3a (forkhead box P3a): marker via orthology, IEA based on Foxp3 (Rno)
- foxp3b (forkhead box P3b): marker via orthology, IEA based on Foxp3 (Rno)
- hamp (hepcidin antimicrobial peptide): marker via orthology, IEA based on Hamp (Rno)
- hmgb1a (high mobility group box 1a): marker via orthology, IEA based on Hmgb1 (Rno)
- hmgb1b (high mobility group box 1b): marker via orthology, IEA based on Hmgb1 (Rno)
- hspa5 (heat shock protein family A (Hsp70) member 5): marker via orthology, IEA based on Hspa5 (Rno)
- icam3 (intercellular adhesion molecule 3): marker via orthology, IEA based on Icam1 (Rno)
- il10 (interleukin 10): marker via orthology, IEA based on Il10 (Rno)
- il6 (interleukin 6 (interferon, beta 2)): implicated via orthology, IEA based on Il6 (Rno)
- lectin (lectin): marker via orthology, IEA based on Reg3b (Rno)
- myh6 (myosin, heavy chain 6, cardiac muscle, alpha): implicated via orthology, IEA based on MYH6 (Hsa)
- myh7 (myosin heavy chain 7): implicated via orthology, IEA based on MYH6 (Hsa)
- pparg (peroxisome proliferator-activated receptor gamma): marker via orthology, IEA based on Pparg (Rno)
- rorc (RAR-related orphan receptor C): marker via orthology, IEA based on Rorc (Rno)
- rps6 (ribosomal protein S6): implicated via orthology, IEA based on Rps6 (Rno)
- si:ch211-125e6.11 (si:ch211-125e6.11): marker via orthology, IEA based on Reg3b (Rno)
- si:ch211-125e6.12 (si:ch211-125e6.12): marker via orthology, IEA based on Reg3b (Rno)
- si:ch211-125e6.13 (si:ch211-125e6.13): marker via orthology, IEA based on Reg3b (Rno)
- si:ch211-125e6.14 (si:ch211-125e6.14): marker via orthology, IEA based on Reg3b (Rno)
- si:ch211-125e6.5 (si:ch211-125e6.5): marker via orthology, IEA based on Reg3b (Rno)
- si:ch73-208g10.1 (si:ch73-208g10.1): marker via orthology, IEA based on Icam1 (Rno)
- si:dkey-1h24.6 (si:dkey-1h24.6): implicated via orthology, IEA based on Cd28 (Rno)
- si:dkey-241l7.2 (si:dkey-241l7.2): marker via orthology, IEA based on Reg3b (Rno)
- si:dkey-241l7.3 (si:dkey-241l7.3): marker via orthology, IEA based on Reg3b (Rno)
- si:dkey-241l7.4 (si:dkey-241l7.4): marker via orthology, IEA based on Reg3b (Rno)
- si:dkey-241l7.5 (si:dkey-241l7.5): marker via orthology, IEA based on Reg3b (Rno)
- si:dkey-241l7.6 (si:dkey-241l7.6): marker via orthology, IEA based on Reg3b (Rno)
- smyhc1 (slow myosin heavy chain 1): implicated via orthology, IEA based on MYH6 (Hsa)
- smyhc2 (slow myosin heavy chain 2): implicated via orthology, IEA based on MYH6 (Hsa)
- smyhc3 (slow myosin heavy chain 3): implicated via orthology, IEA based on MYH6 (Hsa)
- zgc:172053 (zgc:172053): marker via orthology, IEA based on Reg3b (Rno)
